H2AP (Homo sapiens): relations recorded in curated interaction databases

H2AP interacts with ADGRL3 (BioGRID) [PMID 33961781]; AP1G2 (BioGRID) [PMID 33961781]; APOE (IntAct) [PMID 32814053]; ATM (BioGRID) [PMID 33961781]; ATXN1 (IntAct/BioGRID) [PMID 23275563]; ATXN3 (IntAct) [PMID 32814053]; BZW2 (BioGRID) [PMID 33961781]; C19orf25 (BioGRID) [PMID 33961781]; CCDC51 (BioGRID) [PMID 33961781]; CCK (IntAct) [PMID 32814053]; CCT5 (IntAct) [PMID 32814053]; CENPH (IntAct/BioGRID) [PMID 32296183, 33961781]; CEP44 (IntAct/BioGRID) [PMID 25416956, 32296183]; CISD2 (BioGRID) [PMID 33961781]; CLASP1 (BioGRID) [PMID 33961781]; CLASP2 (BioGRID) [PMID 33961781]; COPS8 (BioGRID) [PMID 33961781]; DGKH (BioGRID) [PMID 33961781]; DNAAF5 (BioGRID) [PMID 33961781]; EFNB1 (BioGRID) [PMID 33961781]; FAM114A2 (BioGRID) [PMID 33961781]; FEM1B (BioGRID) [PMID 33961781]; GDPD1 (BioGRID) [PMID 33961781]; GHDC (BioGRID) [PMID 33961781]; GLE1 (IntAct) [PMID 32814053].
H2AP interacts with GNPAT (BioGRID) [PMID 33961781]; GPD2 (BioGRID) [PMID 33961781]; GRN (IntAct) [PMID 32814053]; HTT (IntAct/BioGRID/HPRD) [PMID 9700202, 23275563, 32814053]; IGSF3 (BioGRID) [PMID 33961781]; IKBKG (BioGRID) [PMID 33961781]; KNTC1 (BioGRID) [PMID 33961781]; LAMP2 (IntAct) [PMID 32814053]; LANCL2 (BioGRID) [PMID 33961781]; LETM1 (BioGRID) [PMID 33961781]; LRBA (BioGRID) [PMID 33961781]; LRRC45 (BioGRID) [PMID 33961781]; MAGEB4 (IntAct/BioGRID) [PMID 32296183]; MAVS (BioGRID) [PMID 33961781]; MBLAC2 (BioGRID) [PMID 33961781]; METTL16 (BioGRID) [PMID 33961781]; MPZL1 (BioGRID) [PMID 33961781]; MRS2 (BioGRID) [PMID 33961781]; MTARC1 (BioGRID) [PMID 33961781]; MTCH2 (BioGRID) [PMID 33961781]; MTOR (BioGRID) [PMID 33961781]; MYOG (IntAct/BioGRID) [PMID 25416956, 32296183]; NCAPD2 (BioGRID) [PMID 33961781]; NCAPG (BioGRID) [PMID 33961781]; NCAPH (BioGRID) [PMID 33961781].
H2AP interacts with NCEH1 (BioGRID) [PMID 33961781]; NTAQ1 (IntAct/BioGRID) [PMID 32296183]; OTULIN (BioGRID) [PMID 33961781]; PARP16 (BioGRID) [PMID 33961781]; PDSS2 (BioGRID) [PMID 33961781]; PGS1 (BioGRID) [PMID 33961781]; PLAA (BioGRID) [PMID 33961781]; PNPLA8 (BioGRID) [PMID 33961781]; PPOX (BioGRID) [PMID 33961781]; PPP3CC (BioGRID) [PMID 33961781]; PPP3R1 (BioGRID) [PMID 33961781]; PSME2 (BioGRID) [PMID 33961781]; PTGES2 (BioGRID) [PMID 33961781]; PTPMT1 (BioGRID) [PMID 33961781]; PTPRK (BioGRID) [PMID 33961781]; RAB5A (BioGRID) [PMID 33961781]; RAP1A (BioGRID) [PMID 33961781]; RDH14 (BioGRID) [PMID 33961781]; SCCPDH (BioGRID) [PMID 33961781]; SEPTIN10 (BioGRID) [PMID 32296183, 33961781]; SH3GLB1 (IntAct) [PMID 32814053]; SIX1 (IntAct/BioGRID) [PMID 32296183, 33961781]; SPG11 (BioGRID) [PMID 33961781]; STEAP3 (BioGRID) [PMID 33961781]; SYMPK (BioGRID) [PMID 33961781].
H2AP interacts with TARBP1 (BioGRID) [PMID 33961781]; TKFC (BioGRID) [PMID 33961781]; TRADD (BioGRID) [PMID 33961781]; UBB (BioGRID) [PMID 33961781]; UBE2Q1 (BioGRID) [PMID 33961781]; USP24 (BioGRID) [PMID 33961781]; USP28 (BioGRID) [PMID 33961781]; UTP6 (BioGRID) [PMID 33961781]; VPS11 (BioGRID) [PMID 33961781]; VPS18 (BioGRID) [PMID 33961781]; WFS1 (IntAct) [PMID 32814053]; XPO6 (BioGRID) [PMID 33961781]; ZDHHC17 (IntAct/BioGRID) [PMID 24705354]; ZFPL1 (BioGRID) [PMID 33961781]; ZFYVE26 (BioGRID) [PMID 33961781].